# Apoptosis

Organism: Rattus norvegicus
Source: Reactome, Enrichment Map gene sets
Note: members projected from human orthologs

Genes (107):
- Ywhaq (tyrosine 3-monooxygenase/tryptophan 5-monooxygenase activation protein, theta)
- Tjp1 (tight junction protein 1)
- Ppp3r1 (protein phosphatase 3, regulatory subunit B, alpha)
- Tnfsf10 (TNF superfamily member 10)
- Ocln (occludin)
- Mapk1 (mitogen activated protein kinase 1)
- Ly96 (lymphocyte antigen 96)
- Prkcq (protein kinase C, theta)
- Bcl2l1 (Bcl2-like 1)
- Stk24 (serine/threonine kinase 24)
- Septin4 (septin 4)
- Dsg3 (desmoglein 3)
- Apc (APC regulator of WNT signaling pathway)
- Tradd (TNFRSF1A-associated via death domain)
- Cycsl3 (cytochrome c, somatic like 3)
- Ptk2 (protein tyrosine kinase 2)
- Apip (APAF1 interacting protein)
- Ywhaz (tyrosine 3-monooxygenase/tryptophan 5-monooxygenase activation protein, zeta)
- Faslg (Fas ligand)
- Rock1 (Rho-associated coiled-coil containing protein kinase 1)
- Pmaip1 (phorbol-12-myristate-13-acetate-induced protein 1)
- Ywhag (tyrosine 3-monooxygenase/tryptophan 5-monooxygenase activation protein, gamma)
- Ywhae (tyrosine 3-monooxygenase/tryptophan 5-monooxygenase activation protein, epsilon)
- Dsg1 (desmoglein 1)
- Dynll1 (dynein light chain LC8-type 1)
- Vim (vimentin)
- Gsdme (gasdermin E)
- Bak1 (BCL2-antagonist/killer 1)
- Ticam1 (TIR domain containing adaptor molecule 1)
- H1f1 (H1.1 linker histone, cluster member)
- Appl1 (adaptor protein, phosphotyrosine interacting with PH domain and leucine zipper 1)
- Cycsl2 (cytochrome c, somatic like 2)
- Lmnb1 (lamin B1)
- Fadd (Fas associated via death domain)
- Gzmb (granzyme B)
- Bad (BCL2-associated agonist of cell death)
- Fas (Fas cell surface death receptor)
- Xiap (X-linked inhibitor of apoptosis)
- Dffb (DNA fragmentation factor subunit beta)
- Sfn (stratifin)
- Ticam2 (TIR domain containing adaptor molecule 2)
- Dnm1l (dynamin 1-like)
- Casp9 (caspase 9)
- Casp8 (caspase 8)
- Cflar (CASP8 and FADD-like apoptosis regulator)
- Dffa (DNA fragmentation factor subunit alpha)
- Lmna (lamin A/C)
- Bmx (BMX non-receptor tyrosine kinase)
- Oma1 (OMA1 zinc metallopeptidase)
- Apaf1 (apoptotic peptidase activating factor 1)
- Mapt (microtubule-associated protein tau)
- Ctnnb1 (catenin beta 1)
- Gas2 (growth arrest-specific 2)
- Ppp3cc (protein phosphatase 3 catalytic subunit gamma)
- Dynll2 (dynein light chain LC8-type 2)
- Prkcd (protein kinase C, delta)
- Tjp2 (tight junction protein 2)
- Gsn (gelsolin)
- Casp7 (caspase 7)
- H1f2 (H1.2 linker histone, cluster member)
- Ripk1 (receptor interacting serine/threonine kinase 1)
- Gsdmd (gasdermin D)
- Cdh1 (cadherin 1)
- Sorbs2 (sorbin and SH3 domain containing 2)
- Dsg2 (desmoglein 2)
- Plec (plectin)
- Clspn (claspin)
- Bcl2l11 (Bcl2-like 11)
- Cd14 (CD14 molecule)
- Acin1 (apoptotic chromatin condensation inducer 1)
- Diablol1 (diablo, IAP-binding mitochondrial protein like 1)
- Bid (BH3 interacting domain death agonist)
- Hmgb2 (high mobility group box 2)
- Birc2 (baculoviral IAP repeat-containing 2)
- Kpnb1 (karyopherin subunit beta 1)
- H1f0 (H1.0 linker histone)
- H1f5 (H1.5 linker histone, cluster member)
- Bmf (Bcl2 modifying factor)
- Pkp1 (plakophilin 1)
- Cycs (cytochrome c, somatic)
- Hmgb1l1 (high mobility group box 1 like 1)
- LOC134483981 (high mobility group protein B1-like)
- Sptan1 (spectrin, alpha, non-erythrocytic 1)
- Stk26 (serine/threonine kinase 26)
- Bax (BCL2 associated X, apoptosis regulator)
- Ywhab (tyrosine 3-monooxygenase/tryptophan 5-monooxygenase activation protein, beta)
- Ywhah (tyrosine 3-monooxygenase/tryptophan 5-monooxygenase activation protein, eta)
- Add1 (adducin 1)
- Bcap31 (B-cell receptor-associated protein 31)
- Aven (apoptosis and caspase activation inhibitor)
- H1f4 (H1.4 linker histone, cluster member)
- Satb1 (SATB homeobox 1)
- Opa1 (OPA1, mitochondrial dynamin like GTPase)
- Hmgb1l2 (high mobility group box 1 like 2)
- Mapk8 (mitogen-activated protein kinase 8)
- Hmgb1 (high mobility group box 1)
- Tnfrsf10b (TNF receptor superfamily member 10b)
- Traf2 (Tnf receptor-associated factor 2)
- Casp3 (caspase 3)
- Nmt1 (N-myristoyltransferase 1)
- Dcc (DCC netrin 1 receptor)
- Kpna1 (karyopherin subunit alpha 1)
- Fnta (farnesyltransferase, CAAX box, subunit alpha)
- Casp6 (caspase 6)
- Tlr4 (toll-like receptor 4)
- Dsp (desmoplakin)
- Mapk3 (mitogen activated protein kinase 3)

Identifier: 10183971
